Organism: Homo sapiens
Source: Enrichr library Rummagene signatures
Set type: gene sets mined from supplementary tables of open-access papers
Resource: https://rummagene.com/

Labelled up (29):
ADSS1, ARG2, CCNG1, TPM2, PFKM, MYL11, PPP1R3C, PKM, WWP1, PPA1, CA3, ARPC1B, PRDX6, RPLP0P6, RXRG, MEF2C, GPI, GLO1, CKM, CFL2, GPX1, CAMK2D, PGM3, ATF4, CKMT2,
RPLP0, PGK1, EGF, AMPD1

Gene set: PMC3102668-pone.0019774.s021.xls-LR8 Vs LR7-up Regulation-Human Gene
Study: PMC3102668
